# merkel cell carcinoma

Organism: Homo sapiens
Source: Harmonizome dataset DISEASES Text-mining Gene-Disease Association Evidence Scores
Set type: disease
Association: gene-disease associations from automated text-mining of biomedical literature
Measurement: association by text-mining

Genes (105):
- KRT20 (keratin 20)
- ENO2 (enolase 2)
- SYP (synaptophysin)
- NKX2-1 (NK2 homeobox 1)
- CHGA (chromogranin A)
- MCC (MCC regulator of Wnt signaling pathway)
- KRT7 (keratin 7)
- PAX5 (paired box 5)
- NCAM1 (neural cell adhesion molecule 1)
- SST (somatostatin)
- KIT (KIT proto-oncogene, receptor tyrosine kinase)
- VPS39 (VPS39 subunit of HOPS complex)
- POU4F3 (POU class 4 homeobox 3)
- MRTFA (myocardin related transcription factor A)
- TP53 (tumor protein p53)
- ASCL1 (achaete-scute family bHLH transcription factor 1)
- PAX2 (paired box 2)
- ATOH1 (atonal bHLH transcription factor 1)
- POU3F2 (POU class 3 homeobox 2)
- MED25 (mediator complex subunit 25)
- SH3GLB1 (SH3 domain containing GRB2 like, endophilin B1)
- MMP21 (matrix metallopeptidase 21)
- CD99 (CD99 molecule (Xg blood group))
- PROKR1 (prokineticin receptor 1)
- RASSF10 (Ras association domain family member 10)
- MRTFB (myocardin related transcription factor B)
- FOXO4 (forkhead box O4)
- B3GAT1 (beta-1,3-glucuronyltransferase 1)
- NOVA1 (NOVA alternative splicing regulator 1)
- BIRC5 (baculoviral IAP repeat containing 5)
- PDGFRA (platelet derived growth factor receptor alpha)
- CD163 (CD163 molecule)
- CNN1 (calponin 1)
- MYDGF (myeloid derived growth factor)
- DNTT (DNA nucleotidylexotransferase)
- PIP (prolactin induced protein)
- RB1 (RB transcriptional corepressor 1)
- PTPRC (protein tyrosine phosphatase receptor type C)
- CDKN2A (cyclin dependent kinase inhibitor 2A)
- BMI1 (BMI1 proto-oncogene, polycomb ring finger)
- PSPH (phosphoserine phosphatase)
- EWSR1 (EWS RNA binding protein 1)
- NPS (neuropeptide S)
- MCM4 (minichromosome maintenance complex component 4)
- NOTO (notochord homeobox)
- SMUG1 (single-strand-selective monofunctional uracil-DNA glycosylase 1)
- PTGER4 (prostaglandin E receptor 4)
- MMP28 (matrix metallopeptidase 28)
- PEBP1 (phosphatidylethanolamine binding protein 1)
- CALCA (calcitonin related polypeptide alpha)
- SMS (spermine synthase)
- MYCL (MYCL proto-oncogene, bHLH transcription factor)
- RASSF2 (Ras association domain family member 2)
- MCM6 (minichromosome maintenance complex component 6)
- PROK1 (prokineticin 1)
- TICAM2 (TIR domain containing adaptor molecule 2)
- SKI (SKI proto-oncogene)
- PTPRG (protein tyrosine phosphatase receptor type G)
- KPNA2 (karyopherin subunit alpha 2)
- MMP26 (matrix metallopeptidase 26)
- CTNNA3 (catenin alpha 3)
- KIF3A (kinesin family member 3A)
- HIP1 (huntingtin interacting protein 1)
- TPD52 (tumor protein D52)
- MMP10 (matrix metallopeptidase 10)
- KRT8 (keratin 8)
- TAGLN (transgelin)
- CTNNA1 (catenin alpha 1)
- LYVE1 (lymphatic vessel endothelial hyaluronan receptor 1)
- CD5 (CD5 molecule)
- MLANA (melan-A)
- CRTC1 (CREB regulated transcription coactivator 1)
- KITLG (KIT ligand)
- MST1 (macrophage stimulating 1)
- MUC6 (mucin 6, oligomeric mucus/gel-forming (gene/pseudogene))
- NKX2-2 (NK2 homeobox 2)
- MUC1 (mucin 1, cell surface associated)
- MAML2 (mastermind like transcriptional coactivator 2)
- SKP2 (S-phase kinase associated protein 2)
- PROKR2 (prokineticin receptor 2)
- MIR183 (microRNA 183)
- PIK3CA (phosphatidylinositol-4,5-bisphosphate 3-kinase catalytic subunit alpha)
- SNAI2 (snail family transcriptional repressor 2)
- CD37 (CD37 molecule)
- SOX11 (SRY-box transcription factor 11)
- ADH1A (alcohol dehydrogenase 1A (class I), alpha polypeptide)
- BCL2 (BCL2 apoptosis regulator)
- IFNA1 (interferon alpha 1)
- CALR (calreticulin)
- MAP2 (microtubule associated protein 2)
- POMC (proopiomelanocortin)
- CD151 (CD151 molecule (Raph blood group))
- KRT15 (keratin 15)
- FHIT (fragile histidine triad diadenosine triphosphatase)
- MIR203A (microRNA 203a)
- KRT18 (keratin 18)
- MTOR (mechanistic target of rapamycin kinase)
- PROK2 (prokineticin 2)
- CD68 (CD68 molecule)
- RASSF1 (Ras association domain family member 1)
- WIPF2 (WAS/WASL interacting protein family member 2)
- DEK (DEK proto-oncogene)
- PPP4C (protein phosphatase 4 catalytic subunit)
- CDR2 (cerebellar degeneration related protein 2)
- TNC (tenascin C)
